Phenotype: resistance to chemicals: increased (monensin A)
Species: Saccharomyces cerevisiae S288C
Database: Saccharomyces Genome Database phenotype annotations
Parent terms: is a resistance to chemicals: increased

Genes whose perturbation gives this phenotype (3):
- EPO1 (Epo1p): null, classical genetics PMID:27711131
- PEX6 (AAA family ATPase peroxin 6): null, classical genetics PMID:27711131
- SCP1 (Scp1p): null, classical genetics PMID:27711131
